Stomach Carcinoma
Homo sapiens, Enrichr library GeDiPNet 2023

Set type: genes associated with a disease
Resource: http://gedipnet.bicnirrh.res.in/

Genes (43):
PLCE1 STK11 LRFN2 APC PIK3CA POLE ASH1L JRK DEFB121 MET ERBB3 CASP10 CUX2 MTX1 KLF6 LINC02161 MUC1 UBR5 LINC02516 TCHP PALB2 ATM GBA1LP UNC5CL ZBTB20
OARD1 FGFR2 PRKAA1 MUTYH ABO TFF1 CDH1 IRF1 ERBB2 ATR DNAH11 PSCA BRAF THBS3 AXIN2 KRAS TTC33 CHEK2
